# PD241611

Organism: Homo sapiens
Source: Probes & Drugs

Targets (5):
- CA2 (carbonic anhydrase 2): biochemical pActivity 7.54
- CA9 (carbonic anhydrase 9): biochemical pActivity 7.36
- CA1 (carbonic anhydrase 1): biochemical pActivity 7.66
- CA12 (carbonic anhydrase 12): biochemical pActivity 7.16
- RORC (RAR related orphan receptor C): biochemical pActivity 4.65
